# Human enterovirus C118 VP3

Organism: Homo sapiens
Source: Enrichr library Virus-Host PPI P-HIPSTer 2020
Set type: human proteins that interact, or are predicted to interact, with a virus or viral protein
Resource: http://phipster.org/

Genes (46):
APP, ARHGEF4, ATM, ATP1B1, B2M, BAG3, BRCA1, C4BPB, CD46, CD55, CD8A, CFH, CFHR1, CFHR2, CFHR3, CFHR4, CFHR5, CSMD1, CSMD2, CSNK2A1, EP300, FBLN7, FN1, GABBR1, GRB2,
HSPA5, ICAM1, ITSN1, LILRB1, LILRB2, NPM1, SELP, SFN, SRC, SRPX, STAT1, STAT3, SUMO2, SVEP1, VCAM1, YWHAB, YWHAE, YWHAG, YWHAH, YWHAQ, YWHAZ
